Gene set: radial spokehead
Species: Homo sapiens
Database: Harmonizome dataset COMPARTMENTS Text-mining Protein Localization Evidence Scores
Description: Protein complex forming part of eukaryotic flagellar apparatus. (Gene Ontology, GO_0001535)
Set type: cellular component
Association: protein-cellular component associations from automated text-mining of biomedical literature
Measurement: association by text-mining

Genes (12):
RSPH4A RSPH9 RSPH6A RSPH1 PPP1R7 PHF12 DNAH12 DNAH14 DNAH5 DYNC1H1 DNAH9 TUBA1A
